# PMC3109507__F1

Organism: Homo sapiens
Source: Harmonizome dataset PFOCR Pathway Figure Associations 2023
Set type: pathway

Choosing the right path: does DNA-PK help make the decision? (Pathway Figure Optical Character Recognition, )

Genes (10):
- PNKP (polynucleotide kinase 3'-phosphatase)
- RAD51 (RAD51 recombinase)
- BARD1 (BRCA1 associated RING domain 1)
- BRCA2 (BRCA2 DNA repair associated)
- PALB2 (partner and localizer of BRCA2)
- BRCA1 (BRCA1 DNA repair associated)
- XRCC4 (X-ray repair cross complementing 4)
- BLM (BLM RecQ like helicase)
- XRCC1 (X-ray repair cross complementing 1)
- EXO1 (exonuclease 1)

Study: PMC3109507
Link: https://pfocr.wikipathways.org/figures/PMC3109507__F1.html
